Gene set: TG(22:4(7Z,10Z,13Z,16Z)/o-18:0/20:5(5Z,8Z,11Z,14Z,17Z))
Species: Homo sapiens
Database: Harmonizome dataset HMDB Metabolites of Enzymes
Link: http://www.hmdb.ca/metabolites/HMDB54906
Set type: metabolite
Association: protein-metabolite associations by manual literature curation
Measurement: association by literature curation

Genes (34):
- APOA1 (apolipoprotein A1)
- APOA4 (apolipoprotein A4)
- APOA5 (apolipoprotein A5)
- APOB (apolipoprotein B)
- APOC3 (apolipoprotein C3)
- APOE (apolipoprotein E)
- CD36 (CD36 molecule (CD36 blood group))
- CEL (carboxyl ester lipase)
- CES1 (carboxylesterase 1)
- CETP (cholesteryl ester transfer protein)
- CPT1A (carnitine palmitoyltransferase 1A)
- CPT1B (carnitine palmitoyltransferase 1B)
- CPT2 (carnitine palmitoyltransferase 2)
- DGAT1 (diacylglycerol O-acyltransferase 1)
- DGAT2 (diacylglycerol O-acyltransferase 2)
- LIPA (lipase A, lysosomal acid type)
- LIPC (lipase C, hepatic type)
- LIPE (lipase E, hormone sensitive type)
- LIPF (lipase F, gastric type)
- LIPG (lipase G, endothelial type)
- LPL (lipoprotein lipase)
- MGLL (monoglyceride lipase)
- MOGAT1 (monoacylglycerol O-acyltransferase 1)
- MOGAT2 (monoacylglycerol O-acyltransferase 2)
- MOGAT3 (monoacylglycerol O-acyltransferase 3)
- MTTP (microsomal triglyceride transfer protein)
- P4HB (prolyl 4-hydroxylase subunit beta)
- PLB1 (phospholipase B1)
- PNLIP (pancreatic lipase)
- PNLIPRP1 (pancreatic lipase related protein 1)
- PNLIPRP2 (pancreatic lipase related protein 2 (gene/pseudogene))
- PNPLA3 (patatin like domain 3, 1-acylglycerol-3-phosphate O-acyltransferase)
- PNPLA4 (patatin like domain 4, phospholipase and triacylglycerol lipase)
- SLC27A1 (solute carrier family 27 member 1)
